Organism: Drosophila melanogaster
Source: Gene Ontology annotations
Aspect: biological process
Evidence codes: IBA biological aspect of ancestor; IDA direct assay; IEA electronic annotation; IMP mutant phenotype; ISS sequence or structural similarity

Genes annotated directly (8):
- jeb (jelly belly): involved in, IDA PMID:17285636
- InR (Insulin-like receptor): involved in, IEA
- cnk (connector enhancer of ksr): involved in, IMP PMID:29066538
- ave (aveugle): involved in, IMP PMID:29066538; IBA
- p130CAS (p130CAS): involved in, IBA; IEA
- Tie (Tie-like receptor tyrosine kinase): involved in, ISS; IBA
- Alk (Anaplastic lymphoma kinase): involved in, IDA PMID:17285636; IEA; IBA
- Egfr (Epidermal growth factor receptor): involved in, IEA

Genes annotated directly: involved in, IEA; IBA (4):
sev Ror Eph Nrk

Genes annotated directly: involved in, IBA (12):
Cad96Ca, CG3277, Ddr, dnt, drl, Drl-2, Pvr, Ret, Shc, Src42A, Src64B, tor

Further genes annotated to more specific terms (89):
Akt, aop, bcd, bnl, boss, bsk, btl, Cdc42, Ced-12, CG13398, chico, cic, clos, Crk, csw, dos, drk, Dsor1, ebi, Ephrin, fkh, foxo, fs(1)M3, fs(1)N, Glyp,
grh, grk, gro, HDAC4, hep, htl, Ilp1, Ilp2, Ilp3, Ilp4, Ilp5, Ilp6, Ilp7, Ilp8, Krn, ksr, lic, Lnk, mask, mbc, mTor, Myc, pbl, Pdk1, phyl,
Pi3K21B, Pi3K92E, pnt, PRAS40, Ptth, Pvf1, Pvf2, Pvf3, PVRAP, pyr, Rac1, Raf, Rap1, raptor, Ras85D, Reph, Rheb, rl, S6k, sfl, sgl, Sik2, Sik3, sima, sina,
slpr, Socs16D, Sos, spi, stumps, tgo, Thor, ths, trk, tsl, ttk, Vav, vn, Zpr1

GO term: cell surface receptor protein tyrosine kinase signaling pathway
The series of molecular signals initiated by an extracellular ligand binding to a receptor on the surface of the target cell where the receptor possesses tyrosine kinase activity, and ending with the regulation of a downstream cellular process, e.g. transcription.
Identifier: GO:0007169
Synonyms: transmembrane receptor protein tyrosine kinase signalling pathway
Parent terms: is a enzyme-linked receptor protein signaling pathway
Child terms with annotated genes: insulin receptor signaling pathway (33); torso signaling pathway (22); fibroblast growth factor receptor signaling pathway (25); collagen-activated tyrosine kinase receptor signaling pathway (1); ERBB signaling pathway (25); sevenless signaling pathway (17); insulin-like growth factor receptor signaling pathway (1); vascular endothelial growth factor receptor signaling pathway (33); neurotrophin TRK receptor signaling pathway (1); ephrin receptor signaling pathway (4)
